ligand-gated monoatomic ion channel activity involved in regulation of presynaptic membrane potential (GO:0099507)
Mus musculus, miEAA, GO Annotations indirect mature

microRNAs (75):
- mmu-miR-216b-5p
- mmu-miR-329-3p
- mmu-miR-466a-3p
- mmu-miR-30e-5p
- mmu-miR-466e-3p
- mmu-miR-466d-3p
- mmu-miR-99a-5p
- mmu-miR-223-3p
- mmu-miR-9-5p
- mmu-miR-5101
- mmu-miR-340-5p
- mmu-miR-129-5p
- mmu-miR-677-5p
- mmu-miR-466c-3p
- mmu-miR-676-3p
- mmu-miR-204-5p
- mmu-miR-466i-5p
- mmu-miR-466k
- mmu-miR-466p-3p
- mmu-miR-466n-3p
- mmu-miR-3082-3p
- mmu-miR-466b-3p
- mmu-miR-34b-5p
- mmu-miR-539-5p
- mmu-miR-466m-3p
- mmu-miR-541-5p
- mmu-miR-15a-5p
- mmu-miR-148b-3p
- mmu-miR-376c-3p
- mmu-miR-96-5p
- mmu-miR-669m-3p
- mmu-miR-182-5p
- mmu-miR-466d-5p
- mmu-miR-758-3p
- mmu-miR-149-5p
- mmu-miR-148a-3p
- mmu-miR-669f-3p
- mmu-miR-297b-3p
- mmu-miR-99b-5p
- mmu-miR-1b-5p
- mmu-miR-181a-5p
- mmu-miR-466q
- mmu-miR-1960
- mmu-miR-339-5p
- mmu-miR-760-5p
- mmu-miR-297c-5p
- mmu-miR-706
- mmu-miR-362-3p
- mmu-miR-100-5p
- mmu-miR-686
- mmu-miR-24-3p
- mmu-miR-466n-5p
- mmu-miR-301b-3p
- mmu-let-7b-5p
- mmu-miR-3969
- mmu-miR-297b-5p
- mmu-miR-425-5p
- mmu-miR-466i-3p
- mmu-miR-3103-3p
- mmu-miR-466f-3p
- mmu-miR-17-5p
- mmu-miR-574-5p
- mmu-miR-7b-5p
- mmu-miR-669n
- mmu-miR-216a-5p
- mmu-miR-152-3p
- mmu-miR-466o-3p
- mmu-miR-592-5p
- mmu-miR-136-5p
- mmu-miR-467g
- mmu-miR-324-3p
- mmu-miR-26a-5p
- mmu-miR-297a-5p
- mmu-miR-5112
- mmu-miR-466l-5p
